abnormal muscle development
Mus musculus (genes given as human orthologs), Harmonizome dataset MPO Gene-Phenotype Associations

any anomaly in the differentiation of muscle tissue (Mammalian Phenotype Ontology, MP_0000733)

Link: http://www.informatics.jax.org/searches/Phat.cgi?id=MP:0000733
Set type: phenotype
Association: gene-phenotype associations from phenotyping studies of knockout mice
Measurement: association by various assays depending on phenotype

Genes (64):
MSGN1, DISP1, DUSP1, DLL3, MAPK14, PDGFRA, RTEL1, ABL1, MGAT2, KMT2A, PRDM1, FXR1, TWIST1, TRIO, CXCR4, GAB1, DLL1, MECOM, NKX2-5, CREB1, RIPPLY2, LBX1, DMRT2, COL6A3, MEG3,
RYR1, TBX1, WNT10B, NF1, CERT1, TCF15, MYOD1, MYOG, MESP2, MYOF, EPC1, FOXK1, DOCK1, RBL2, PAX1, PAX3, CAPN6, MEOX2, APH1A, PITX2, SOX15, TMSB4X, SIX1, LGALS1, TRIM72,
MYF5, ACTA1, MYF6, MYMK, WDR19, IDUA, CACNA1S, FLNC, RELA, MET, LMNA, EP300, LATS2, ITGB1
